Organism: Bos taurus
Source: Gene Ontology annotations
Aspect: molecular function
Evidence codes: IEA electronic annotation; ISS sequence or structural similarity

Genes annotated directly (1):
- ACE (angiotensin I converting enzyme): enables, ISS; IEA

Genes annotated directly: enables, IEA (4):
- NQO2 (N-ribosyldihydronicotinamide:quinone dehydrogenase 2)
- NUDT16 (nudix hydrolase 16)
- TDG (thymine DNA glycosylase)
- WNK4 (WNK lysine deficient protein kinase 4)

GO term: chloride ion binding
Binding to a chloride ion (Cl-).
Identifier: GO:0031404
Synonyms: chloride binding; Cl- ion binding
Parent terms: is a anion binding
